Organism: Homo sapiens
Source: Enrichr library lncHUB lncRNA Co-Expression
Set type: genes whose expression correlates most with the named gene across public RNA-seq samples
Resource: https://amp.pharm.mssm.edu/lnchub/

Genes (100):
ABCD4, ANKRD24, ARL16, ASIC3, AURKC, BEND5, C2CD5, C4orf50, C9orf78, CACTIN, CALML3, CAMKK1, CCDC106, CCDC136, CCDC171, CCL19, CCL25, CD274, CDH24, CENPO, CEP72, CHRM4, CLEC1A, CST3, CTSV,
CYP26B1, DCDC2C, DPH7, FAM124A, FAM193B, FAM240C, FBXO44, FGF13, FOXD4L3, FOXD4L6, FOXG1, FOXN1, FSD1, GABRA5, GGA2, GOLGA6C, GOLGA6D, GUCY2F, HGS, HIC1, HTR2A, IGSF5, KCNIP3, KCNK13, KIAA1614,
KYAT1, LRTM2, MCOLN2, MED27, MEGF11, MEIG1, MIGA2, MTRFR, NAGK, OLFM1, OR4K2, OTUD7A, PAX1, PAX9, PGBD5, PITHD1, PLEKHD1, PNMA8B, PPP2R3B, PSMB11, RASA3, RHBDL1, RNF17, RUFY4, S100A14,
SAFB, SH2D2A, SLC35G3, SLC35G4, SLC46A1, SLCO5A1, SPRN, SRRM5, SRY, STX6, SUGP1, SURF2, TAAR5, TBATA, TBCD, TEX101, TMEM163, TMEM225, TMEM235, TMEM271, TRAPPC12, UBAC1, USP20, ZBED2, ZNF428

Set: LINC01961
